Organism: Homo sapiens
Source: Harmonizome dataset GO Molecular Function Annotations 2023
Set type: molecular function
Association: gene-molecular function associations from curated gene annotations
Measurement: association by literature curation

Genes (39):
CHST1, CHST10, CHST11, CHST12, CHST13, CHST14, CHST15, CHST2, CHST3, CHST4, CHST5, CHST6, CHST7, CHST8, CHST9, GAL3ST1, GAL3ST2, GAL3ST3, GAL3ST4, HS3ST1, HS3ST2, HS3ST3A1, HS6ST1, SULT1A1, SULT1A2,
SULT1A3, SULT1A4, SULT1B1, SULT1C2, SULT1C3, SULT1C4, SULT1E1, SULT2A1, SULT2B1, SULT4A1, SULT6B1, UST, WSCD1, WSCD2

Gene set: sulfotransferase activity
Catalysis of the transfer of a sulfate group from 3'-phosphoadenosine 5'-phosphosulfate to the hydroxyl group of an acceptor, producing the sulfated derivative and 3'-phosphoadenosine 5'-phosphate. (Gene Ontology, GO_0008146)
Link: http://amigo.geneontology.org/amigo/term/GO:0008146
